Organism: Homo sapiens
Source: MSigDB 2026.2.Hs, Human Phenotype Ontology

Members (11):
- ADNP (activity dependent neuroprotector homeobox)
- BPTF (bromodomain PHD finger transcription factor)
- GALNT2 (polypeptide N-acetylgalactosaminyltransferase 2)
- KRAS (KRas proto-oncogene, GTPase)
- MAN2B2 (mannosidase alpha class 2B member 2)
- NONO (non-POU domain containing octamer binding)
- PNPLA2 (patatin like domain 2, triacylglycerol lipase)
- PSMD12 (proteasome 26S subunit, non-ATPase 12)
- RNU4-2 (RNA, U4 small nuclear 2)
- TM2D3 (TM2 domain containing 3)
- WDR26 (WD repeat domain 26)

Set: HP_PINEAL_CYST
Pineal cyst. A glial uniloculated or multiloculated fluid-filled sac that either reside within or completely replace the pineal gland. [https://orcid.org/0000-0002-0736-9199, PMID:21801982]
Exact source: HP:0012683
